Organism: Homo sapiens
Source: miEAA, KEGG mature

microRNAs (312):
hsa-let-7a-5p, hsa-let-7b-5p, hsa-let-7d-5p, hsa-let-7e-5p, hsa-let-7f-5p, hsa-miR-1-3p, hsa-miR-100-3p, hsa-miR-100-5p, hsa-miR-101-3p, hsa-miR-103a-3p, hsa-miR-106b-5p, hsa-miR-107, hsa-miR-122-5p, hsa-miR-1226-3p, hsa-miR-1228-3p, hsa-miR-124-3p, hsa-miR-124-5p, hsa-miR-1245a, hsa-miR-1250-3p, hsa-miR-1252-5p, hsa-miR-1255a, hsa-miR-1255b-2-3p, hsa-miR-1255b-5p, hsa-miR-127-5p, hsa-miR-1270,
hsa-miR-1273h-5p, hsa-miR-128-3p, hsa-miR-1281, hsa-miR-1283, hsa-miR-129-5p, hsa-miR-1290, hsa-miR-1304-3p, hsa-miR-1304-5p, hsa-miR-130b-5p, hsa-miR-1321, hsa-miR-1343-3p, hsa-miR-135a-3p, hsa-miR-139-3p, hsa-miR-143-5p, hsa-miR-145-5p, hsa-miR-147a, hsa-miR-148b-3p, hsa-miR-149-3p, hsa-miR-149-5p, hsa-miR-155-5p, hsa-miR-15a-5p, hsa-miR-15b-5p, hsa-miR-16-5p, hsa-miR-17-5p, hsa-miR-181a-5p,
hsa-miR-181b-2-3p, hsa-miR-181b-3p, hsa-miR-181b-5p, hsa-miR-181c-5p, hsa-miR-181d-5p, hsa-miR-1827, hsa-miR-185-5p, hsa-miR-186-5p, hsa-miR-192-5p, hsa-miR-193b-3p, hsa-miR-193b-5p, hsa-miR-194-3p, hsa-miR-195-5p, hsa-miR-196a-5p, hsa-miR-1976, hsa-miR-203a-3p, hsa-miR-205-5p, hsa-miR-208a-5p, hsa-miR-208b-5p, hsa-miR-20a-5p, hsa-miR-20b-3p, hsa-miR-20b-5p, hsa-miR-2110, hsa-miR-2113, hsa-miR-2114-5p,
hsa-miR-2115-5p, hsa-miR-215-5p, hsa-miR-216a-3p, hsa-miR-218-5p, hsa-miR-22-3p, hsa-miR-23a-5p, hsa-miR-23b-5p, hsa-miR-24-3p, hsa-miR-25-5p, hsa-miR-27a-3p, hsa-miR-30a-3p, hsa-miR-30a-5p, hsa-miR-30b-3p, hsa-miR-30d-3p, hsa-miR-30e-3p, hsa-miR-3134, hsa-miR-3135b, hsa-miR-3140-3p, hsa-miR-3153, hsa-miR-3162-5p, hsa-miR-3165, hsa-miR-3167, hsa-miR-3170, hsa-miR-3187-3p, hsa-miR-3192-5p,
hsa-miR-323b-5p, hsa-miR-328-3p, hsa-miR-335-5p, hsa-miR-34a-5p, hsa-miR-3605-5p, hsa-miR-361-3p, hsa-miR-3614-5p, hsa-miR-3622a-3p, hsa-miR-3622b-3p, hsa-miR-3622b-5p, hsa-miR-363-5p, hsa-miR-3650, hsa-miR-3652, hsa-miR-3664-5p, hsa-miR-3672, hsa-miR-3681-3p, hsa-miR-3689a-3p, hsa-miR-3689b-3p, hsa-miR-3689c, hsa-miR-3714, hsa-miR-377-3p, hsa-miR-377-5p, hsa-miR-383-5p, hsa-miR-3910, hsa-miR-3911,
hsa-miR-3928-3p, hsa-miR-3928-5p, hsa-miR-410-5p, hsa-miR-424-5p, hsa-miR-4257, hsa-miR-4271, hsa-miR-4275, hsa-miR-4276, hsa-miR-4279, hsa-miR-4294, hsa-miR-4306, hsa-miR-4325, hsa-miR-4327, hsa-miR-4420, hsa-miR-4426, hsa-miR-4430, hsa-miR-4433a-3p, hsa-miR-4434, hsa-miR-4468, hsa-miR-4485-5p, hsa-miR-4486, hsa-miR-4516, hsa-miR-4519, hsa-miR-4529-5p, hsa-miR-4531,
hsa-miR-4534, hsa-miR-4537, hsa-miR-455-3p, hsa-miR-4635, hsa-miR-4638-5p, hsa-miR-4639-3p, hsa-miR-4644, hsa-miR-4647, hsa-miR-4649-3p, hsa-miR-4649-5p, hsa-miR-4662a-3p, hsa-miR-4662b, hsa-miR-4668-5p, hsa-miR-4690-5p, hsa-miR-4703-3p, hsa-miR-4713-5p, hsa-miR-4722-3p, hsa-miR-4722-5p, hsa-miR-4725-3p, hsa-miR-4728-5p, hsa-miR-4739, hsa-miR-4756-5p, hsa-miR-4765, hsa-miR-4768-3p, hsa-miR-4772-3p,
hsa-miR-4786-3p, hsa-miR-4793-3p, hsa-miR-4797-5p, hsa-miR-483-3p, hsa-miR-490-3p, hsa-miR-493-3p, hsa-miR-494-5p, hsa-miR-497-5p, hsa-miR-498-5p, hsa-miR-5000-5p, hsa-miR-5004-3p, hsa-miR-500a-5p, hsa-miR-5010-3p, hsa-miR-504-3p, hsa-miR-506-3p, hsa-miR-508-5p, hsa-miR-513b-5p, hsa-miR-5190, hsa-miR-5192, hsa-miR-5197-5p, hsa-miR-519d-3p, hsa-miR-526b-5p, hsa-miR-539-5p, hsa-miR-544b, hsa-miR-551b-5p,
hsa-miR-554, hsa-miR-5571-5p, hsa-miR-5585-3p, hsa-miR-5586-3p, hsa-miR-5588-3p, hsa-miR-561-5p, hsa-miR-5693, hsa-miR-5698, hsa-miR-5703, hsa-miR-574-5p, hsa-miR-580-3p, hsa-miR-582-3p, hsa-miR-582-5p, hsa-miR-583, hsa-miR-6077, hsa-miR-6084, hsa-miR-6086, hsa-miR-610, hsa-miR-6124, hsa-miR-6134, hsa-miR-615-3p, hsa-miR-616-3p, hsa-miR-620, hsa-miR-627-5p, hsa-miR-628-5p,
hsa-miR-629-3p, hsa-miR-640, hsa-miR-644a, hsa-miR-6499-3p, hsa-miR-6512-3p, hsa-miR-6516-5p, hsa-miR-653-3p, hsa-miR-655-5p, hsa-miR-660-3p, hsa-miR-661, hsa-miR-663b, hsa-miR-665, hsa-miR-668-3p, hsa-miR-671-5p, hsa-miR-6716-5p, hsa-miR-6720-5p, hsa-miR-6727-3p, hsa-miR-6729-5p, hsa-miR-6733-5p, hsa-miR-6739-5p, hsa-miR-6742-3p, hsa-miR-6745, hsa-miR-6747-3p, hsa-miR-6760-5p, hsa-miR-6765-3p,
hsa-miR-6770-5p, hsa-miR-6778-3p, hsa-miR-6779-5p, hsa-miR-6780a-5p, hsa-miR-6780b-5p, hsa-miR-6783-3p, hsa-miR-6785-5p, hsa-miR-6790-3p, hsa-miR-6791-3p, hsa-miR-6794-3p, hsa-miR-6795-3p, hsa-miR-6799-5p, hsa-miR-6806-3p, hsa-miR-6808-5p, hsa-miR-6816-3p, hsa-miR-6821-3p, hsa-miR-6826-3p, hsa-miR-6829-3p, hsa-miR-6830-5p, hsa-miR-6838-5p, hsa-miR-6840-3p, hsa-miR-6847-5p, hsa-miR-6849-3p, hsa-miR-6852-5p, hsa-miR-6855-5p,
hsa-miR-6864-3p, hsa-miR-6867-3p, hsa-miR-6867-5p, hsa-miR-6883-5p, hsa-miR-6887-3p, hsa-miR-6893-5p, hsa-miR-6894-5p, hsa-miR-7-5p, hsa-miR-7106-5p, hsa-miR-7108-5p, hsa-miR-711, hsa-miR-7155-5p, hsa-miR-7162-3p, hsa-miR-718, hsa-miR-759, hsa-miR-766-3p, hsa-miR-7703, hsa-miR-7850-5p, hsa-miR-7851-3p, hsa-miR-802, hsa-miR-8060, hsa-miR-8070, hsa-miR-8075, hsa-miR-8079, hsa-miR-8081,
hsa-miR-8082, hsa-miR-873-3p, hsa-miR-873-5p, hsa-miR-876-5p, hsa-miR-890, hsa-miR-891b, hsa-miR-92a-3p, hsa-miR-93-5p, hsa-miR-937-5p, hsa-miR-939-3p, hsa-miR-940, hsa-miR-99b-5p

microRNA set: Histidine metabolism
